# cellular response to zinc ion

Organism: Drosophila melanogaster
Source: Gene Ontology annotations
Aspect: biological process
Evidence codes: IMP mutant phenotype

Any process that results in a change in state or activity of a cell (in terms of movement, secretion, enzyme production, gene expression, etc.) as a result of a zinc ion stimulus.

Genes annotated directly (1):
- pHCl-2 (pH-sensitive chloride channel 2): involved in, IMP PMID:32269334

Identifier: GO:0071294
Synonyms: cellular response to zinc
Parent terms: is a response to zinc ion; is a cellular response to metal ion
